# vulvitis

Organism: Mus musculus
Source: Alliance of Genome Resources disease annotations
Evidence codes: IEA electronic annotation

A vulvar disease that is characterized by inflammation of the vulva.

Associated genes (2):
- Il1b (interleukin 1 beta): marker via orthology, IEA based on IL1B (Hsa)
- Tnf (tumor necrosis factor): marker via orthology, IEA based on TNF (Hsa)

Further genes annotated to more specific terms (1):
- Mbl2 (mannose-binding lectin (protein C) 2)

Identifier: DOID:3901
Synonyms: vulvitides
Parent terms: is a vulvar disease
Child terms with annotated genes: vulvovaginitis (1)
